Organism: Homo sapiens
Source: Harmonizome dataset DisGeNET Gene-Disease Associations
Set type: disease
Association: gene-disease associations curated from genetic association studies
Measurement: genetic association by data aggregation from genome-wide association and other genetic association studies

Genes (9):
- AAAS (aladin WD repeat nucleoporin)
- FLNC (filamin C)
- GMPPA (GDP-mannose pyrophosphorylase A)
- IGHMBP2 (immunoglobulin mu DNA binding protein 2)
- KLHL9 (kelch like family member 9)
- LMNA (lamin A/C)
- MATR3 (matrin 3)
- MYH7 (myosin heavy chain 7)
- TRAPPC11 (trafficking protein particle complex subunit 11)

Gene list: Abnormality Of The Calf Musculature
Link: https://www.disgenet.org/browser/0/1/0/C4021779
